Organism: Mus musculus
Source: CellMarker 2.0
Tissue: Epithelium
Condition: normal

Marker genes (1):
- Slc14a2 (solute carrier family 14 (urea transporter), member 2): review (PMID 31253652)

Cell type: Descending thin limb type 1 cell  (DTL type 1 cell), Epithelium
Papers: Renal-Tubule Epithelial Cell Nomenclature for Single-Cell RNA-Sequencing Studies. Journal of the American Society of Nephrology : JASN 2019 (PMID 31253652)
